sodium channel activity
Homo sapiens, Gene Ontology annotations

Enables the energy-independent facilitated diffusion of a sodium ion through a transmembrane aqueous pore or channel.

Identifier: GO:0005272
Parent terms: is a monoatomic cation channel activity; is a sodium ion transmembrane transporter activity
Child terms with annotated genes: voltage-gated sodium channel activity (21); ligand-gated sodium channel activity (18); bile acid-gated sodium channel activity (1)
Aspect: molecular function
Evidence codes: IBA biological aspect of ancestor; IDA direct assay; IEA electronic annotation; IMP mutant phenotype; ISS sequence or structural similarity; TAS traceable author statement

Genes annotated directly (18):
- MCOLN3 (mucolipin TRP cation channel 3): enables, ISS; IEA
- SCNN1A (sodium channel epithelial 1 subunit alpha): contributes to, IDA (part of sodium ion import across plasma membrane; has input sodium(1+); has output sodium(1+)) PMID:17502380; IDA PMID:24124190; IDA PMID:32729833 | enables, IEA
- SLC4A11 (solute carrier family 4 member 11): enables, IDA PMID:15525507
- NALCN (sodium leak channel, non-selective): enables, TAS
- SCNN1D (sodium channel epithelial 1 subunit delta): contributes to, IDA PMID:19520916 | enables, IDA PMID:7499195; IEA
- KCNK9 (potassium two pore domain channel subfamily K member 9): enables, IDA PMID:22948150
- KCNK1 (potassium two pore domain channel subfamily K member 1): enables, IDA PMID:21653227; IEA
- KCNK3 (potassium two pore domain channel subfamily K member 3): enables, IDA PMID:22948150
- PKD2L1 (polycystin 2 like 1, transient receptor potential cation channel): enables, IDA PMID:10517637; IBA
- SCNN1G (sodium channel epithelial 1 subunit gamma): contributes to, IDA (part of sodium ion import across plasma membrane; has input sodium(1+); has output sodium(1+)) PMID:17502380; IDA PMID:24124190; IDA PMID:32729833 | enables, IEA
- MCOLN1 (mucolipin TRP cation channel 1): enables, ISS; IEA
- TRPV3 (transient receptor potential cation channel subfamily V member 3): enables, IDA PMID:37648856; IDA PMID:38691614
- SCNN1B (sodium channel epithelial 1 subunit beta): contributes to, IDA (part of sodium ion import across plasma membrane; has input sodium(1+); has output sodium(1+)) PMID:17502380; IDA PMID:24124190; IDA PMID:32729833 | enables, IEA
- TRPM5 (transient receptor potential cation channel subfamily M member 5): enables, IDA PMID:14634208; TAS; IEA
- P2RX7 (purinergic receptor P2X 7): enables, IDA PMID:17483156
- TRPM4 (transient receptor potential cation channel subfamily M member 4): enables, TAS
- SCN7A (sodium voltage-gated channel alpha subunit 7): enables, IMP PMID:26537257; IEA
- ASIC3 (acid sensing ion channel subunit 3): enables, TAS PMID:9571199; IEA

Genes annotated directly: enables, IEA (5):
- ASIC5 (acid sensing ion channel subunit family member 5)
- ASIC2 (acid sensing ion channel subunit 2)
- ASIC4 (acid sensing ion channel subunit family member 4)
- PKD2 (polycystin 2, transient receptor potential cation channel)
- ASIC1 (acid sensing ion channel subunit 1)

Further genes annotated to more specific terms (26):
HCN1, SCN10A, TPCN2, GRIK5, TMEM43, SCN4A, SCN2A, HCN2, SCN1A, GRIK2, SCN8A, SCN5A, SHROOM2, TPCN1, GRIN1, GRIK3, SCN9A, SCN2B, HCN3, HCN4, SCN4B, GRIK1, SCN3A, SCN11A, GRIK4,
SCN3B
